# FOXP1 (forkhead box P1)

Organism: Homo sapiens
Source: ChEA3 tissue library, pancreas
Content: genes co-expressed with the factor in samples of this tissue

Co-expressed genes (300):
ZC3H6, ZNF774, EPC1, TET2, WHAMM, ZNF442, REL, CARINH, AGXT, ZNF382, KMT2C, YAF2, PLEKHA3, JMJD1C, DAPK2, DNAJB7, TAC4, ZNF791, DIP2C-AS1, ZNF490, ZNF660, CNNM2, ATXN7, NUTM2HP, SPATA6L,
UPB1, LRP2BP, ASH1L, MTND2P2, CHD2, RUNX1T1, USF3, SLC35F4, CCDC186, MBD5, DENND4A, NPM1P30, DNAJC19P5, DAO, GPATCH2L, MTND5P2, RPS6KA6, CNOT4, RP3-406A7.5, LRRC37B, AK9, RICTOR, HNRNPA1P68, RPL12P20, MAST4,
MTND5P26, IDI2, RP11-548H18.2, ELF2, RP11-359I18.1, NIM1K, CEP68, ZNF292, RC3H1, NPAP1, AIG1P1, BACH2, UBE2Q2P8, ZNF571, MTND5P15, SETD2, RP11-174N3.4, HERC2P5, PABPC1P11, SERPINA10, MTCYBP32, RLIMP1, PPP2R2B, DNAJC19P1, RP11-182I10.1,
AAK1, GPRIN3, RP11-332O19.2, SLC24A1, ETV6, RP11-82O19.2, SETBP1, REV3L, POU5F2, COX6CP13, PER2, HELZ, CNKSR3, ETF1P2, AKAP6, RP11-504P24.3, CA5B, FCAR, EBLN2, RP1-37N7.6, LCOR, GPR82, MTCYBP3, RNF115, AC012513.4,
RP3-425C14.6, MTRNR2L1, PCDHGA8, CACNB2, PBOV1, HERC2P8, RP11-927P21.12, RP11-834C11.7, RP5-926E3.1, LRRD1, RP11-274B21.1, RP11-365D9.1, USP8, PHF21A, UBE2V1P1, SLC4A5, KCNN3, SPRED3, MCPH1, AGO3, RP11-392A14.9, GSG1, ORC4, BRD10, WDFY2,
TNRC6B, BTBD9, RP11-289A15.1, MTND1P11, RP11-571F15.2, RPL36AP33, IL7, MTND4P32, TIGIT, TRPM6, TRIM33, MDM4, MTND4LP24, SLC24A5, RP11-44D5.1, ZNF280D, AC010287.1, ATP6V0A2, RP11-226E21.4, LHFPL5, CCDC38, RAB3IP, AC008074.1, PIAS1, RBBP6,
INO80D, RSRC2, ACKR2, MAMLD1, LMCD1, AOX2P, MTATP6P19, BRD7P4, SH3BP5, SCN11A, SKINT1L, AC016549.1, KCNAB1, EFCAB5, CTD-2325K12.1, SPATA1, MTND4LP21, HIGD1AP17, RP11-592P9.3, ASB15, MTND4P10, DTNA, PCM1, AC131056.6, EP300,
SEPTIN7P2, SOX5, FAM167A, POU2F1, OPHN1, CFL1P1, MTND5P14, TPM3P1, MTCO3P2, ZNF462, PAICSP1, SLC28A2, RP11-624J6.2, ARSG, FAM241A, MTND6P32, RP11-427P5.3, RP11-667K14.8, HMGB3P7, ZNF891, RALGAPA1P1, CACNA1C, MARF1, YBX1P8, AL596220.1,
MTCO1P19, ZNF383, FCF1P4, PRDM2, KCNJ9, KANSL1, MYO16, HYDIN2, NPIPB4, RP13-1056D16.2, MTRNR2L10, SOX6, TMEM78, MRPS17P1, IL18BP, RP11-328C8.2, RP11-492I2.1, ZC3H12B, MTND4P14, KMT2A, NEK5, HIVEP1, OPRM1, ATCAY, KLF7,
AC073333.1, MTRNR2L12, LDHBP1, AP000687.1, VEZF1, CTB-167G5.6, MED28, ZDHHC15, IQCN, TENM1, SMG1P1, RP11-852E15.1, UBE2Q2P1, SLC22A9, RP11-30B1.1, RP11-382A20.1, BBIP1, DSCAM, RP1-37M3.8, ZNF345, MTRNR2L11, TPT1P10, FRY, RGS7, MAPK10,
UBN2, SSBP2, CEACAM22P, NCOA1, OLA1P1, RP11-382B18.5, RP5-859I17.3, TRMT10B, SYNE1, IRAK1BP1, STMND1, INKA2, NSD3, PTH2R, ZNF264, ZFP14, MTCO1P11, ZNF555, RP11-812I20.2, ART4, EVI5, CACYBPP1, ANKRD12, MASP2, MTCO2P11,
PHC3, ATP9B, OR7D2, CENPC, MTRNR2L8, HNRNPA1P42, RP11-153I24.5, N4BP2L1, RP11-317F20.2, MORC4, C2orf92, INSL6, NSRP1, USP15, AC004893.10, OCLM, NIPBL, ATAD3C, WFDC12, MPV17L, BLOC1S6, TSTD2, MAGI2, OR5AU1, PHF3
